Phenotype: abnormal muscle development
Species: Mus musculus
Database: Mouse Genome Informatics, Mammalian Phenotype annotations of single-gene genotypes
Description: any anomaly in the differentiation of muscle tissue
Identifier: MP:0000733
Synonyms: muscle development abnormalities
Parent terms: is a abnormal muscle morphology
Child terms with annotated genes: abnormal myogenesis (54); increased collagen deposition in the muscles (2); delayed muscle development (4); abnormal eye muscle development (2); abnormal myotome morphology (7); abnormal vascular smooth muscle development (1); abnormal diaphragm development (13)

Genes whose perturbation gives this phenotype (24):
- Acta1 (actin alpha 1, skeletal muscle): Acta1<tm1Jll>/Acta1<tm1Jll> PMID:12138199
- Cacna1s (calcium channel, voltage-dependent, L type, alpha 1S subunit): Cacna1s<mdg>/Cacna1s<mdg> PMID:1237429; Cacna1s<mdg>/Cacna1s<mdg> PMID:6708965
- Cav3 (caveolin 3): Cav3<tm1Ncnp>/Cav3<tm1Ncnp> PMID:19535499
- Cert1 (ceramide transporter 1): Cert1<tm1.1Jsau>/Cert1<tm1.1Jsau> PMID:21832087
- Col6a1 (collagen, type VI, alpha 1): Col6a1<tm1Sngi>/Col6a1<tm1Sngi> PMID:28043812
- Dmd (dystrophin, muscular dystrophy): Dmd<mdx>/Y PMID:19535499; Dmd<mdx>/Dmd<mdx> PMID:19535499
- Dock1 (dedicator of cytokinesis 1): Dock1<tm1Jfco>/Dock1<tm1Jfco> PMID:18820033
- Dusp1 (dual specificity phosphatase 1): Dusp1<tm1Brv>/Dusp1<tm1Brv> PMID:20371627
- Epc1 (enhancer of polycomb homolog 1): Epc1<Gt(XB645)Byg>/Epc1<+> PMID:19359245
- Fxr1 (FMR1 autosomal homolog 1): Fxr1<tm1Dln>/Fxr1<tm1Dln> PMID:15128702; Fxr1<tm1.2Dln>/Fxr1<tm1.2Dln> PMID:15128702
- Lmna (lamin A): Lmna<tm2.1Gbon>/Lmna<tm2.1Gbon> PMID:22090424
- Meg3 (maternally expressed 3): Meg3<tm1Itl>/Meg3<+> PMID:20610486
- Meox2 (mesenchyme homeobox 2): Meox2<tm1Vpa>/Meox2<tm1Vpa> PMID:10403250
- Met (met proto-oncogene, receptor tyrosine kinase): Met<tm1Cpo>/Met<tm1Cpo> PMID:8898205
- Mgat2 (mannoside acetylglucosaminyltransferase 2): Mgat2<tm1.1Jxm>/Mgat2<tm1.1Jxm> PMID:11805078
- Mymk (myomaker, myoblast fusion factor): Mymk<tm1e(KOMP)Wtsi>/Mymk<tm1e(KOMP)Wtsi> PMID:23868259
- Myod1 (myogenic differentiation 1): Myod1<tm1.1Glh>/Myod1<tm1.1Glh> PMID:14732408
- Myog (myogenin): Myog<tm1Whk>/Myog<tm1Whk> PMID:7532173
- Pax3 (paired box 3): Pax3<tm1Buck>/Pax3<tm1Buck> PMID:21512107; Pax3<tm3(Pax7)Buck>/Pax3<tm3(Pax7)Buck> PMID:15132998; Pax3<tm3.1(Pax7)Buck>/Pax3<tm3.1(Pax7)Buck> PMID:21512107; 4 more
- R3hdml (R3H domain containing-like): R3hdml<tm1Mita>/R3hdml<tm1Mita> PMID:31524320
- Ryr1 (ryanodine receptor 1, skeletal muscle): Ryr1<tm1.1Dhm>/Ryr1<tm1.1Dhm> PMID:18003898
- Taf7l (TATA-box binding protein associated factor 7 like): Taf7l<tm1.1Jw>/Y PMID:24876128
- Twist1 (twist basic helix-loop-helix transcription factor 1): Twist1<tm1Bhr>/Twist1<tm1Bhr> PMID:17652354
- Wnt10b (WNT family member 10B): Wnt10b<tm1Ptr>/Wnt10b<tm1Ptr> PMID:15673614

Further genes annotated to more specific terms (64):
- Abl1 (Abl proto-oncogene 1, non-receptor tyrosine kinase)
- Aph1a (aph1 homolog A, gamma secretase subunit)
- Arhgap26 (Rho GTPase activating protein 26)
- Capn6 (calpain 6)
- Col6a3 (collagen, type VI, alpha 3)
- Creb1 (cAMP responsive element binding protein 1)
- Cxcr4 (C-X-C motif chemokine receptor 4)
- Disp1 (dispatched RND transporter family member 1)
- Dll1 (delta like canonical Notch ligand 1)
- Dll3 (delta like canonical Notch ligand 3)
- Dmrt2 (doublesex and mab-3 related transcription factor 2)
- Ep300 (E1A binding protein p300)
- Fgfrl1 (fibroblast growth factor receptor-like 1)
- Flnc (filamin C, gamma)
- Foxk1 (forkhead box K1)
- Frem1 (Fras1 related extracellular matrix protein 1)
- Gab1 (growth factor receptor bound protein 2-associated protein 1)
- Idua (iduronidase, alpha-L)
- Itgb1 (integrin beta 1 (fibronectin receptor beta))
- Kdm6a (lysine (K)-specific demethylase 6A)
- Kif7 (kinesin family member 7)
- Kmt2a (lysine (K)-specific methyltransferase 2A)
- Knk
- Lats2 (large tumor suppressor 2)
- Lbx1 (ladybird homeobox 1)
- Lgals1 (lectin, galactose binding, soluble 1)
- Lox (lysyl oxidase)
- Mapk14 (mitogen-activated protein kinase 14)
- Mecom (MDS1 and EVI1 complex locus)
- Mesp2 (mesoderm posterior 2)
- Msgn1 (mesogenin 1)
- Myf5 (myogenic factor 5)
- Myf6 (myogenic factor 6)
- Myh10 (myosin, heavy polypeptide 10, non-muscle)
- Myh3 (myosin, heavy polypeptide 3, skeletal muscle, embryonic)
- Mymx (myomixer, myoblast fusion factor)
- Myof (myoferlin)
- Nedd4 (neural precursor cell expressed, developmentally down-regulated 4)
- Nf1 (neurofibromin 1)
- Nkx2-5 (NK2 homeobox 5)
- Nmnat2 (nicotinamide nucleotide adenylyltransferase 2)
- Pax1 (paired box 1)
- Pdgfra (platelet derived growth factor receptor, alpha polypeptide)
- Pitx2 (paired-like homeodomain transcription factor 2)
- Pls3 (plastin 3 (T-isoform))
- Prdm1 (PR domain containing 1, with ZNF domain)
- Prmt7 (protein arginine N-methyltransferase 7)
- Rbl2 (RB transcriptional corepressor like 2)
- Rela (Rela proto-oncogene, NFKB subunit)
- Ripply2 (ripply transcriptional repressor 2)
- Rtel1 (regulator of telomere elongation helicase 1)
- Six1 (sine oculis-related homeobox 1)
- Slit3 (slit guidance ligand 3)
- Slk (STE20-like kinase)
- Sox15 (SRY (sex determining region Y)-box 15)
- Syisl (Synpo2 intron sense-overlapping lncRNA)
- Tbx1 (T-box 1)
- Tcf15 (transcription factor 15)
- Tmem182 (transmembrane protein 182)
- Tmsb4x (thymosin, beta 4, X chromosome)
- Trim72 (tripartite motif-containing 72)
- Trio (triple functional domain (PTPRF interacting))
- Wdr19 (WD repeat domain 19)
- Wt1 (WT1 transcription factor)
